GO term: positive regulation of response to water deprivation
Species: Aspergillus nidulans FGSC A4
Database: Gene Ontology annotations
Description: Any process that activates or increases the frequency, rate or extent of response to water deprivation.
Identifier: GO:1902584
Synonyms: positive regulation of response to dehydration; positive regulation of response to drought; positive regulation of response to thirst; up regulation of response to dehydration; up regulation of response to drought; up regulation of response to thirst
Parent terms: is a positive regulation of response to stimulus; is a regulation of response to water deprivation
Regulates: positively regulates response to water deprivation
Aspect: biological process
Evidence codes: IEA electronic annotation

Genes annotated directly (1):
- flbD (protein flbD): involved in, IEA
